periventricular stratum of ITTh
Mus musculus, Enrichr library Allen Brain Atlas

Set type: genes expressed above or below the brain average in a brain structure
Resource: http://www.brain-map.org/

Up-regulated or higher (301):
1700024G13Rik, Aacs, Abhd12b, Abhd16b, Acsl3, Adamts13, Adarb1, Adgra1, Adgrf1, Agfg1, Agrn, Ak7, Aldoc, Alk, Mak, Amigo2, Amotl1, Amtn, Anapc7, Ankrd23, Ankrd34c, Ano1, Aoc3, Ap2a2, APOBEC3B,
Asb10, Asf1a, Atp13a5, Avpi1, Axin2, B4galt5, Bace2, Bbs9, Bdnf, C15ORF26, C17ORF98, C1ORF189, C20ORF96, C22ORF23, C2ORF72, C2ORF88, C5ORF51, C9ORF117, C9ORF142, Ca9, Cachd1, Cacnb2, Cacng5, Calb2, Camk2d,
Cbln1, Cbln2, Cbln4, Ccdc82, Ccne1, Cd44, Cd83, Cdhr4, Cdkl1, Cebpg, Cemip2, Ces5a, Cfap100, Chrna3, Chrnb2, Chrnb3, Chst10, Chst2, Chst3, CLEC18B, Clmn, Cmtm7, Cnksr3, Cntnap4, Col12a1,
Col15a1, Colec10, Cpne7, Cpsf1, Cr1l, Creg1, Csnk2a2, Ctnnb1, Ctnnbip1, Ctrc, Cxcl5, Ddah1, Ddhd1, Ddx20, Cit, Dipk1c, Disp3, Dnai3, Dnajb13, Dnajc6, Dnase1, Dpysl5, Enkur, Epha1, Epha2,
Epha8, Ero1b, Fah, Fam149a, Fgf16, Fkbp4, Foxj1, Frmpd2, Fzd5, Gabra4, Galk2, Galnt14, Gbx2, Rgs16, Gdf11, Ghr, Glce, Glra3, Gng3, Gpr151, Gpr153, Grid2ip, Gss, Gsto2, Haus1,
Hexd, Hjv, Hmcn1, Hook1, Hpse2, Hrh3, Ifitm3, Ikzf4, Inhbe, Inpp5a, Insl6, Jpt2, Kcnh8, Kcnj12, Kctd8, Kitl, Klk10, Klk14, Kntc1, Kremen2, Krt71, L1cam, Lef1, Lefty2, Lhfpl2,
Lhfpl3, Lrch2, Lrfn5, Lrrc3b, Lrtm2, Ltbp1, Lypd6, Lypd6b, Mad2l2, Maob, Mcub, Megf11, Mgat4c, Mlycd, Morf4l1, Morn4, Mtg1, Nadk, Ndc80, Necab3, Nek6, Nhlh2, Nln, Nlrp9b, Nmnat2,
Npr1, Nr3c1, Nt5dc3, Ntng1, Nxph1, Odad2, Oprm1, Or1j1, Or2ag1, Or4c3, Osbpl3, Osbpl5, Oxnad1, Oxr1, Oxsr1, Pamr1, Patl2, Pcdha5, Pde6c, Pdp1, Pkib, Plcb4, Plcxd2, Plekhg1, Plin1,
Pltp, Pou5f2, Ppil6, Prc1, Prdx4, Prkcd, Prkcq, Prox1, Pstpip1, Pth2r, Ptpn4, Ptpn7, Rab3c, Ramp3, Rasl11a, Rbpms2, Rest, Rfx6, Rims2, Rims3, Rnf220, Robo1, Rora, Rtp1, Rwdd3,
Scarf1, Scrn1, Sdc2, Sdk2, Septin10, SERPINB4, Sh3d19, Shc3, Shisa9, Shisal1, Slc10a5, Slc25a37, Slc29a1, Slc7a13, Slitrk6, Snx29, Snx31, Spag4, Spata18, Spdef, Spg21, Spp2, Spsb3, Srgap1, Stard6,
Stmn1, Stx5a, Stxbp6, Sulf1, Syt9, Tac2, Taf1, Tafa5, Tbc1d16, Tbck, Tcf7l2, Tecta, Tekt4, Tektl1, Tent5d, Tgfb2, Th, Timp3, Tiparp, Tlcd4, Tln2, Tm4sf20, Tmem150a, Tmem163, Tmem176b,
Tmem239, Tnc, Tnks, Tox3, Tph1, Trip13, Trpm6, Ttc19, Ttc27, Tufm, Ubap2, Ube2e3, Upk3b, Vangl1, Wfikkn2, Wnt4, Wwp2, Xylt2, Zap70, Zbtb4, Zdhhc22, Zfp423, Zfp579, Zmat4, ZNF384,
Zp2

Down-regulated or lower (300):
Abca6, Adcy3, Adgra2, Adra2a, Afp, Agfg2, Agrp, Ano9, Ap1g2, Aqp9, Asb17, Atg10, Atg2a, Bach1, Bcl7b, Bcr, Bid, Bmper, Boll, Brms1, Btc, Btn1a1, C10ORF10, C15ORF48, C17ORF67,
C1ORF35, Cavin2, Ccdc154, Ccdc42, Ccdc80, Cckar, Cckbr, Ccl2, Cd302, Cd4, Cenpq, Cep350, Cisd3, Clip4, Cmtm3, Col14a1, Copb2, Cplx4, Cpn2, Cpsf4l, Crem, Crh, Crispld2, Crls1, Crtap,
CST9L, Scp2, Ctf1, Ctse, Ctsz, Ctxn1, Cxcr3, Cyp1a2, Dbf4, Dcaf17, Depdc1b, Det1, Dhdh, Dkkl1, Dlx2, Crp, Gpt, Dpf2, Dram2, Dse, Duoxa1, Ednrb, Egln1, Ehd2, Eif3b,
Eps15l1, Ermp1, Esrp2, Etv3, Fahd1, Fam78a, Fam98a, Fbxo2, Fbxo30, Fgd4, Fgf20, Fgl2, Fhl5, Fkbp14, Foxd3, Foxg1, Fstl1, Fut1, Fuz, Gab2, Gad1, Galk1, Galnt11, Gcgr, Gdf9,
Gdnf, Gfus, Ggt6, Gmds, Gna15, Gnat3, Gnaz, Gp6, Gpn2, Gpr152, Gpr155, Gpr84, Gpr87, Gpx6, Gstm5, Hao1, Haus3, Hcn1, Hemk2, Hes6, HIST1H2BI, Hpse, Hrh1, Hspa14, Hspb3,
Htra1, Hydin, Iapp, Igf2bp3, Igsf3, Il17rd, Inhbc, Ino80c, Ints6l, Ints7, Itih4, Jund, Kifc1, Klhl8, Kng1, Krt28, Lcmt1, Lefty1, Lgals2, Lias, Lifr, Lipc, Lman1, Lmo2, Lrrc26,
Lrrc8e, Ltbp2, Mapre1, Mbnl3, Mcee, Meis2, Metrnl, Mex3a, Mfap2, Mms22l, Mpo, Mre11a, Mrpl12, Mrpl52, Mrps12, Msrb2, Mtf1, Mtmr9, Muc6, Mylpf, Myorg, Naa10, Naa30, Ndufa8, Nfkbib,
Nfxl1, Nuak1, Olfml2b, Or13g1, Or51d1, Or5a1, Osbpl6, Otud6b, P2rx3, P2ry12, Pabpc4, Pacrgl, Pafah2, Parp3, Pcdhb14, Pdcd11, Pde11a, Pdzk1ip1, Pgm5, Pgr, Pipox, Pkig, Pla2g4b, Plce1, Plcz1,
Plscr4, Poc5, Pofut4, Ppil4, Prelid3a, Prkci, Rax, Psmd10, Ptgir, Ptprt, Pxk, Pycr3, Qpct, Rab3d, Rab7b, Rassf7, Rcan1, Rmnd5b, Rnase4, Rnf185, Rnf40, Rpl37, Rps20, Rrp36, Sdf2l1,
Sec31b, Septin14, Serpine1, Sertad1, Sfrp1, Shroom1, Skic3, Slc16a14, Slc16a8, Slc19a2, Slc25a30, Slc26a6, Slc26a8, Slc28a2, Slc2a12, Slc35b2, Slc6a6, Slco2b1, Slco4a1, Snrnp27, Snrpb2, Sost, Spata16, Ssbp2, Sstr3,
St6gal1, Stn1, Supt7l, Tas2r146-ps1, Tfap2a, Tfec, Thg1l, Thrsp, Tle4, Tlr8, Tmem101, Tmem125, Tmem140, Tmem143, Tmem147, Tmem213, Tmem218, Tmub1, Tnfaip3, Tnfrsf12a, Tnni3k, Tor1b, Trappc2l, Trh, Trim25,
Tsc22d2, Tst, Tstd1, Ttll12, Txlna, UGT2B10, Unc93a, Usp51, Vill, Blm, Vsx1, Xpa, Zbtb35, Zbtb48, Zc3hc1, Zcwpw2, Zfp202, Zfp583, Zfp691, Zfp770, Zik1, Zmynd10, ZNF184, ZNF567, Znrf2
